Organism: Candidozyma auris
Source: Gene Ontology annotations
Aspect: cellular component
Evidence codes: IEA electronic annotation

Genes annotated directly (3):
- B9J08_004369: located in, IEA
- HSP60 (chaperone ATPase HSP60): located in, IEA
- B9J08_002633: located in, IEA

GO term: mitochondrial intermembrane space
The region between the inner and outer lipid bilayers of the mitochondrial envelope.
Identifier: GO:0005758
Synonyms: mitochondrial envelope lumen
Parent terms: is a organelle envelope lumen; part of mitochondrial envelope
